Relations of Homo sapiens S100A2 in curated interaction databases, through Pathway Commons

S100A2 interacts with ABCD1 (BioGRID) [PMID 33961781]; ACTA1 (BioGRID) [PMID 35831314]; ADAR (BioGRID) [PMID 33961781]; ADRM1 (BioGRID) [PMID 35831314]; AGPAT1 (BioGRID) [PMID 33961781]; AHR (BioGRID) [PMID 33961781]; AIMP1 (BioGRID) [PMID 35831314]; AKIRIN2 (BioGRID) [PMID 33961781]; ANLN (BioGRID) [PMID 33961781]; AREG (IntAct) [PMID 19740107]; ARFGAP3 (BioGRID) [PMID 33961781]; ARHGAP17 (BioGRID) [PMID 33961781]; ARHGAP19 (BioGRID) [PMID 33961781]; ARHGAP21 (BioGRID) [PMID 33961781]; ARHGEF11 (BioGRID) [PMID 33961781]; ARID3A (BioGRID) [PMID 33961781]; ARID3B (BioGRID) [PMID 33961781]; ARID4B (BioGRID) [PMID 33961781]; ARL13B (IntAct/BioGRID) [PMID 32296183]; ARL15 (BioGRID) [PMID 33961781]; ARNT2 (BioGRID) [PMID 33961781]; ARVCF (BioGRID) [PMID 33961781]; ATAD5 (BioGRID) [PMID 33961781]; ATF2 (IntAct/BioGRID) [PMID 22304920]; BCKDHA (BioGRID) [PMID 33961781].
S100A2 interacts with BCKDHB (BioGRID) [PMID 33961781]; BEX2 (BioGRID) [PMID 33961781]; BEX3 (BioGRID) [PMID 33961781]; BIRC5 (BioGRID) [PMID 33961781]; BLOC1S3 (BioGRID) [PMID 33961781]; BLOC1S5 (BioGRID) [PMID 33961781]; BRD8 (BioGRID) [PMID 33961781]; BRSK1 (BioGRID) [PMID 33961781]; BRSK2 (BioGRID) [PMID 33961781]; C10orf88 (BioGRID) [PMID 33961781]; C15orf39 (BioGRID) [PMID 33961781]; C18orf21 (BioGRID) [PMID 33961781]; C1orf35 (BioGRID) [PMID 33961781]; C1orf50 (BioGRID) [PMID 33961781]; C21orf91 (BioGRID) [PMID 33961781]; C3orf33 (BioGRID) [PMID 33961781]; C4orf46 (BioGRID) [PMID 33961781]; CACYBP (IntAct) [PMID 31837246]; CAMSAP3 (BioGRID) [PMID 33961781]; CAPZB (BioGRID) [PMID 35831314]; CARM1 (BioGRID) [PMID 35831314]; CARTPT (BioGRID) [PMID 33961781]; CAST (BioGRID) [PMID 35831314]; CCDC102A (BioGRID) [PMID 33961781]; CCDC106 (BioGRID) [PMID 33961781].
S100A2 interacts with CCDC12 (BioGRID) [PMID 33961781]; CCDC122 (BioGRID) [PMID 33961781]; CCDC14 (BioGRID) [PMID 33961781]; CCDC28A (BioGRID) [PMID 33961781]; CCDC28B (BioGRID) [PMID 33961781]; CCDC88A (BioGRID) [PMID 33961781]; CCR1 (BioGRID) [PMID 33961781]; CCT8 (BioGRID) [PMID 35831314]; CDC42 (BioGRID) [PMID 33961781]; CDC45 (BioGRID) [PMID 33961781]; CDC6 (BioGRID) [PMID 33961781]; CDCA2 (BioGRID) [PMID 33961781]; CDCA8 (BioGRID) [PMID 33961781]; CDK17 (BioGRID) [PMID 33961781]; CDR2 (BioGRID) [PMID 33961781]; CDR2L (BioGRID) [PMID 33961781]; CEBPB (BioGRID) [PMID 33961781]; CENPO (BioGRID) [PMID 33961781]; CENPV (BioGRID) [PMID 33961781]; CEP20 (IntAct/BioGRID) [PMID 28765046, 31837246]; CEP295 (BioGRID) [PMID 33961781]; CEP350 (BioGRID) [PMID 33961781]; CEP43 (IntAct) [PMID 31837246]; CEP44 (BioGRID) [PMID 33961781]; CEP57 (BioGRID) [PMID 33961781].
S100A2 interacts with CEP57L1 (BioGRID) [PMID 33961781]; CERS3 (BioGRID) [PMID 33961781]; CFAP97D1 (IntAct/BioGRID) [PMID 26186194, 28514442]; CKAP5 (BioGRID) [PMID 33961781]; COPS5 (BioGRID) [PMID 33961781]; CRTC3 (BioGRID) [PMID 33961781]; CRYBG3 (BioGRID) [PMID 33961781]; CSDE1 (BioGRID) [PMID 35831314]; CTU1 (BioGRID) [PMID 33961781]; CUL2 (BioGRID) [PMID 35831314]; DDB1 (BioGRID) [PMID 35831314]; DDX52 (BioGRID) [PMID 33961781]; DENND4A (BioGRID) [PMID 33961781]; DGKH (BioGRID) [PMID 33961781]; DHX15 (BioGRID) [PMID 35831314]; DHX34 (BioGRID) [PMID 33961781]; DHX35 (BioGRID) [PMID 33961781]; DSN1 (BioGRID) [PMID 33961781]; EFL1 (BioGRID) [PMID 33961781]; EFR3A (BioGRID) [PMID 33961781]; EFR3B (BioGRID) [PMID 33961781]; EHBP1 (BioGRID) [PMID 33961781]; EIF4A1 (BioGRID) [PMID 35831314]; ELOB (BioGRID) [PMID 35831314]; EMC4 (BioGRID) [PMID 33961781].
S100A2 interacts with EME1 (BioGRID) [PMID 33961781]; ENKD1 (BioGRID) [PMID 33961781]; EPO (BioGRID) [PMID 35053268]; EPRS1 (BioGRID) [PMID 35831314]; ERCC3 (BioGRID) [PMID 33961781]; ESS2 (BioGRID) [PMID 33961781]; EZR (IntAct) [PMID 31837246]; FAAP100 (BioGRID) [PMID 33961781]; FAM117B (BioGRID) [PMID 33961781]; FAM193B (BioGRID) [PMID 33961781]; FAM209A (IntAct/BioGRID) [PMID 32296183]; FASN (BioGRID) [PMID 35831314]; FBF1 (BioGRID) [PMID 33961781]; FDXR (BioGRID) [PMID 33961781]; FEM1B (BioGRID) [PMID 33961781]; FKBP4 (IntAct/BioGRID) [PMID 20188096]; FLNB (BioGRID) [PMID 35831314]; FMC1 (BioGRID) [PMID 33961781]; FNDC5 (BioGRID) [PMID 33961781]; FOXC1 (BioGRID) [PMID 33961781]; FOXP2 (IntAct/BioGRID) [PMID 28514442, 33961781]; FOXRED1 (BioGRID) [PMID 33961781]; FRAT2 (BioGRID) [PMID 33961781]; GABARAPL1 (BioGRID) [PMID 35831314]; GABPA (BioGRID) [PMID 33961781].
S100A2 interacts with GAPDH (BioGRID) [PMID 35831314]; GARS1 (BioGRID) [PMID 35831314]; GART (BioGRID) [PMID 35831314]; GCAT (BioGRID) [PMID 33961781]; GCFC2 (BioGRID) [PMID 33961781]; GEMIN5 (BioGRID) [PMID 35831314]; GLCCI1 (BioGRID) [PMID 33961781]; GLE1 (BioGRID) [PMID 33961781]; GMCL1 (IntAct/BioGRID) [PMID 28514442]; GOLGA3 (BioGRID) [PMID 33961781]; GOLM1 (BioGRID) [PMID 33961781]; GOLPH3 (BioGRID) [PMID 33961781]; GPC1 (BioGRID) [PMID 27576135]; GRB10 (BioGRID) [PMID 33961781]; GSTM3 (BioGRID) [PMID 35831314]; HASPIN (BioGRID) [PMID 33961781]; HAUS1 (BioGRID) [PMID 33961781]; HAUS2 (BioGRID) [PMID 33961781]; HAUS3 (BioGRID) [PMID 33961781]; HAUS4 (BioGRID) [PMID 33961781]; HAUS5 (BioGRID) [PMID 33961781]; HAUS6 (BioGRID) [PMID 33961781]; HAUS7 (BioGRID) [PMID 33961781]; HAUS8 (BioGRID) [PMID 33961781]; HELLS (BioGRID) [PMID 33961781].
S100A2 interacts with HMMR (BioGRID) [PMID 33961781]; HNRNPF (BioGRID) [PMID 35831314]; HOPX (BioGRID) [PMID 24556685]; HOXA10 (BioGRID) [PMID 33961781]; HOXA11 (BioGRID) [PMID 33961781]; HOXA9 (BioGRID) [PMID 33961781]; HOXB9 (BioGRID) [PMID 33961781]; HOXC10 (BioGRID) [PMID 33961781]; HOXC11 (BioGRID) [PMID 33961781]; HOXC9 (BioGRID) [PMID 33961781]; HOXD10 (BioGRID) [PMID 33961781]; HOXD11 (BioGRID) [PMID 33961781]; HSPA1A (BioGRID) [PMID 35831314]; HSPA1B (BioGRID) [PMID 35831314]; HSPA5 (BioGRID) [PMID 35831314]; HSPA7 (BioGRID) [PMID 35831314]; HSPA8 (BioGRID) [PMID 35831314]; HSPA9 (BioGRID) [PMID 35831314]; HSPH1 (BioGRID) [PMID 35831314]; HTT (BioGRID) [PMID 33961781]; ICA1 (BioGRID) [PMID 33961781]; IFT81 (BioGRID) [PMID 33961781]; IKBKG (BioGRID) [PMID 33961781]; ILF3 (BioGRID) [PMID 35831314]; IMPDH2 (BioGRID) [PMID 35831314].
S100A2 interacts with INO80E (BioGRID) [PMID 33961781]; INTS6 (BioGRID) [PMID 33961781]; INTS6L (BioGRID) [PMID 33961781]; IPO5 (BioGRID) [PMID 35831314]; IQGAP1 (BioGRID) [PMID 33961781]; JADE3 (BioGRID) [PMID 33961781]; KARS1 (BioGRID) [PMID 35831314]; KAT7 (BioGRID) [PMID 33961781]; KATNAL1 (BioGRID) [PMID 33961781]; KDM3B (BioGRID) [PMID 33961781]; KDM6A (BioGRID) [PMID 33961781]; KIAA1958 (BioGRID) [PMID 33961781]; KIF16B (BioGRID) [PMID 33961781]; KIF18B (BioGRID) [PMID 33961781]; KIF20A (BioGRID) [PMID 33961781]; KIF22 (BioGRID) [PMID 33961781]; KIF23 (BioGRID) [PMID 33961781]; KIF5A (BioGRID) [PMID 33961781]; KIF5B (BioGRID) [PMID 33961781, 35831314]; KLC1 (BioGRID) [PMID 33961781]; KLC2 (BioGRID) [PMID 33961781]; KLC3 (BioGRID) [PMID 33961781]; KLC4 (BioGRID) [PMID 33961781]; KMT2B (BioGRID) [PMID 33961781]; KMT2D (BioGRID) [PMID 33961781].
S100A2 interacts with KPNA2 (IntAct) [PMID 20965181]; KXD1 (BioGRID) [PMID 33961781]; L3MBTL3 (BioGRID) [PMID 33961781]; LATS1 (BioGRID) [PMID 33961781]; LRRC41 (BioGRID) [PMID 33961781]; MAML1 (BioGRID) [PMID 33961781]; MAP1LC3B (BioGRID) [PMID 33545068]; MAP4 (BioGRID) [PMID 35831314]; MAPKAPK2 (IntAct) [PMID 31837246]; MARS1 (BioGRID) [PMID 35831314]; MATN2 (BioGRID) [PMID 33961781]; MBIP (BioGRID) [PMID 33961781]; MBNL1 (BioGRID) [PMID 33961781]; MCM10 (BioGRID) [PMID 33961781]; MCM3AP (BioGRID) [PMID 33961781]; MCPH1 (BioGRID) [PMID 33961781]; MDM2 (IntAct/BioGRID) [PMID 20591429]; MDM4 (IntAct) [PMID 31837246]; MED29 (BioGRID) [PMID 33961781]; MICAL3 (BioGRID) [PMID 33961781]; MIS12 (BioGRID) [PMID 33961781]; MKNK1 (IntAct) [PMID 31837246]; MLLT1 (BioGRID) [PMID 33961781]; MOCS3 (BioGRID) [PMID 33961781]; MORF4L1 (BioGRID) [PMID 33961781].
S100A2 interacts with MRGBP (BioGRID) [PMID 33961781]; MRM1 (BioGRID) [PMID 33961781]; MRPL42 (BioGRID) [PMID 33961781]; MRPL51 (BioGRID) [PMID 33961781]; MRPS26 (BioGRID) [PMID 33961781]; MRPS27 (BioGRID) [PMID 33961781]; MRTFA (BioGRID) [PMID 33961781]; MTBP (BioGRID) [PMID 33961781]; MTFR1 (BioGRID) [PMID 33961781]; MTFR1L (BioGRID) [PMID 33961781]; MTMR1 (BioGRID) [PMID 33961781]; MTMR2 (BioGRID) [PMID 33961781]; MTMR3 (BioGRID) [PMID 33961781]; MTMR4 (BioGRID) [PMID 33961781]; MTMR7 (BioGRID) [PMID 33961781]; MUS81 (BioGRID) [PMID 33961781]; MYC (BioGRID) [PMID 33961781]; MYH9 (IntAct) [PMID 31837246]; MYZAP (BioGRID) [PMID 33961781]; NCAPG (BioGRID) [PMID 33961781]; NDE1 (BioGRID) [PMID 33961781]; NDUFB9 (BioGRID) [PMID 33961781]; NES (BioGRID) [PMID 33961781]; NHSL1 (BioGRID) [PMID 33961781]; NMT2 (BioGRID) [PMID 33961781].
S100A2 interacts with NRIP1 (BioGRID) [PMID 33961781]; NRSN1 (BioGRID) [PMID 33961781]; NSL1 (BioGRID) [PMID 33961781]; NT5DC3 (BioGRID) [PMID 35831314]; NUDC (BioGRID) [PMID 35831314]; NUDT3 (BioGRID) [PMID 33961781]; NUMB (BioGRID) [PMID 33961781]; OIP5 (BioGRID) [PMID 33961781]; ONECUT2 (BioGRID) [PMID 33961781]; OPA1 (BioGRID) [PMID 33961781]; PABPC1 (BioGRID) [PMID 35831314]; PALB2 (BioGRID) [PMID 33961781]; PAX3 (BioGRID) [PMID 33961781]; PAX6 (BioGRID) [PMID 33961781]; PAXIP1 (BioGRID) [PMID 33961781]; PAXX (BioGRID) [PMID 33961781]; PCIF1 (BioGRID) [PMID 33961781]; PCM1 (BioGRID) [PMID 33961781]; PCNT (BioGRID) [PMID 33961781]; PCP4 (BioGRID) [PMID 33961781]; PDF (BioGRID) [PMID 33961781]; PICK1 (BioGRID) [PMID 33961781]; PIGT (BioGRID) [PMID 33961781]; PIMREG (BioGRID) [PMID 33961781]; PINK1 (BioGRID) [PMID 33961781].
S100A2 interacts with PKN1 (BioGRID) [PMID 33961781]; PKN3 (BioGRID) [PMID 33961781]; PLEKHA7 (BioGRID) [PMID 33961781]; PLEKHG1 (BioGRID) [PMID 33961781]; PLEKHG3 (BioGRID) [PMID 33961781]; PLS3 (BioGRID) [PMID 35831314]; PML (BioGRID) [PMID 33961781]; POLR1E (BioGRID) [PMID 33961781]; POLR1G (BioGRID) [PMID 33961781]; POLR2M (BioGRID) [PMID 33961781]; POLRMT (BioGRID) [PMID 33961781]; POU2F1 (BioGRID) [PMID 33961781]; POU3F1 (BioGRID) [PMID 33961781]; POU3F2 (BioGRID) [PMID 33961781]; POU3F3 (BioGRID) [PMID 33961781]; POU4F1 (BioGRID) [PMID 33961781]; PPID (BioGRID) [PMID 20188096]; PPM1B (BioGRID) [PMID 33961781]; PPP1CB (BioGRID) [PMID 35831314]; PPP1R37 (BioGRID) [PMID 33961781]; PPP2CA (BioGRID) [PMID 33961781]; PPP2R1A (BioGRID) [PMID 35831314]; PPP2R2C (BioGRID) [PMID 33961781]; PPP2R5E (BioGRID) [PMID 33961781]; PROX1 (BioGRID) [PMID 33961781].
S100A2 interacts with PRR14 (BioGRID) [PMID 33961781]; PSMA4 (BioGRID) [PMID 35831314]; PSMC3IP (BioGRID) [PMID 33961781]; PSMD10 (BioGRID) [PMID 35831314]; PSMD11 (BioGRID) [PMID 35831314]; PSMD12 (BioGRID) [PMID 35831314]; PSMD2 (BioGRID) [PMID 35831314]; PSMD6 (BioGRID) [PMID 35831314]; PTPN13 (BioGRID) [PMID 33961781]; PTPN14 (BioGRID) [PMID 33961781]; PXDN (BioGRID) [PMID 33961781]; QARS1 (BioGRID) [PMID 35831314]; RAB11A (BioGRID) [PMID 33961781]; RAB1A (BioGRID) [PMID 35831314]; RAI1 (BioGRID) [PMID 33961781]; RAN (BioGRID) [PMID 35831314]; RARS1 (BioGRID) [PMID 35831314]; RBFA (BioGRID) [PMID 33961781]; RBM15 (BioGRID) [PMID 33961781]; RBX1 (BioGRID) [PMID 35831314]; RDX (BioGRID) [PMID 35831314]; RECQL4 (BioGRID) [PMID 33961781]; RESF1 (BioGRID) [PMID 33961781]; RET (BioGRID) [PMID 33961781]; RGPD8 (BioGRID) [PMID 33961781].
S100A2 interacts with RHBDF2 (BioGRID) [PMID 33961781]; RNASEL (BioGRID) [PMID 33961781]; RNF169 (BioGRID) [PMID 33961781]; RNF187 (BioGRID) [PMID 33961781]; RNH1 (BioGRID) [PMID 35831314]; RPRD1B (BioGRID) [PMID 33961781]; RPRD2 (BioGRID) [PMID 33961781]; RPS4X (BioGRID) [PMID 33961781]; RPS6KA1 (IntAct) [PMID 31837246]; S100A1 (IntAct/BioGRID) [PMID 25416956, 31515488, 32296183]; S100A3 (IntAct/BioGRID) [PMID 32296183]; S100A4 (BioGRID) [PMID 33961781]; S100B (IntAct/BioGRID) [PMID 25416956, 26871637, 32296183]; S100P (HPRD) [PMID 15171681]; SALL2 (BioGRID) [PMID 33961781]; SAMD1 (BioGRID) [PMID 33961781]; SATB1 (BioGRID) [PMID 33961781]; SATB2 (BioGRID) [PMID 33961781]; SCPEP1 (BioGRID) [PMID 35831314]; SDHAF3 (BioGRID) [PMID 33961781]; SENP5 (BioGRID) [PMID 33961781]; SETD9 (BioGRID) [PMID 33961781]; SFR1 (BioGRID) [PMID 33961781]; SGO1 (BioGRID) [PMID 33961781]; SH3GL1 (BioGRID) [PMID 33961781].
S100A2 interacts with SHB (BioGRID) [PMID 33961781]; SHPRH (BioGRID) [PMID 33961781]; SIK1 (BioGRID) [PMID 33961781]; SIK2 (BioGRID) [PMID 33961781]; SINHCAF (IntAct/BioGRID) [PMID 28514442]; SIX4 (BioGRID) [PMID 33961781]; SKA2 (BioGRID) [PMID 33961781]; SLAIN1 (BioGRID) [PMID 33961781]; SLAIN2 (BioGRID) [PMID 33961781]; SLC25A6 (BioGRID) [PMID 33961781]; SLC8A1 (IntAct) [PMID 31837246]; SMAD4 (BioGRID) [PMID 31932471]; SOX5 (BioGRID) [PMID 33961781]; SPATS2 (BioGRID) [PMID 33961781]; SPC24 (BioGRID) [PMID 33961781]; SPC25 (BioGRID) [PMID 33961781]; SPICE1 (BioGRID) [PMID 33961781]; SSNA1 (BioGRID) [PMID 33961781]; SSUH2 (BioGRID) [PMID 33961781]; ST6GALNAC6 (BioGRID) [PMID 33961781]; ST8SIA4 (BioGRID) [PMID 33961781]; STIL (BioGRID) [PMID 33961781]; STUB1 (BioGRID) [PMID 23344957]; SUGP1 (BioGRID) [PMID 33961781]; SYMPK (BioGRID) [PMID 33961781].
S100A2 interacts with SYNE1 (BioGRID) [PMID 33961781]; SYNE2 (BioGRID) [PMID 33961781]; TARS3 (BioGRID) [PMID 33961781]; TBC1D23 (BioGRID) [PMID 33961781]; TBC1D30 (BioGRID) [PMID 33961781]; TCEAL8 (BioGRID) [PMID 33961781]; TDRD7 (BioGRID) [PMID 33961781]; TEAD1 (BioGRID) [PMID 33961781]; TFAP4 (BioGRID) [PMID 33961781]; TGS1 (BioGRID) [PMID 33961781]; THAP11 (BioGRID) [PMID 33961781]; TIGD1 (BioGRID) [PMID 33961781]; TMEM69 (BioGRID) [PMID 33961781]; TMTC4 (BioGRID) [PMID 33961781]; TP53 (IntAct/HPRD) [PMID 15941720, 20591429, 31837246]; TPD52L1 (BioGRID) [PMID 35831314]; TPM1 (HPRD) [PMID 9092943]; TPM2 (HPRD) [PMID 9092943]; TPM3 (HPRD) [PMID 9092943]; TRIM11 (BioGRID) [PMID 33961781]; TRIM67 (BioGRID) [PMID 36215168]; TRMT1L (BioGRID) [PMID 33961781]; TRMT2A (BioGRID) [PMID 33961781]; TROAP (BioGRID) [PMID 33961781]; TRPM4 (IntAct) [PMID 31837246].
S100A2 interacts with TSNARE1 (BioGRID) [PMID 33961781]; TSPYL4 (BioGRID) [PMID 33961781]; TTK (BioGRID) [PMID 33961781]; TXNDC2 (BioGRID) [PMID 33961781]; TXNRD1 (BioGRID) [PMID 35831314]; UBA5 (BioGRID) [PMID 33961781]; UBE2Q1 (BioGRID) [PMID 33961781]; UIMC1 (BioGRID) [PMID 33961781]; UPK1A (BioGRID) [PMID 33961781]; USP54 (BioGRID) [PMID 33961781]; VCPIP1 (BioGRID) [PMID 33961781]; VPS53 (BioGRID) [PMID 33961781]; WAC (BioGRID) [PMID 33961781]; WDR48 (BioGRID) [PMID 35831314]; WDR5 (BioGRID) [PMID 35831314]; WDR76 (BioGRID) [PMID 33961781]; WWP2 (BioGRID) [PMID 31048545]; XPA (BioGRID) [PMID 33961781]; XRCC4 (BioGRID) [PMID 33961781]; ZBED1 (BioGRID) [PMID 33961781]; ZBED4 (BioGRID) [PMID 33961781]; ZBTB21 (BioGRID) [PMID 33961781]; ZC3HC1 (BioGRID) [PMID 33961781]; ZDHHC6 (BioGRID) [PMID 33961781]; ZFPM2 (BioGRID) [PMID 33961781].
S100A2 interacts with ZNF518A (BioGRID) [PMID 33961781]; ZNF518B (BioGRID) [PMID 33961781]; ZNF655 (BioGRID) [PMID 33961781]; ZWINT (BioGRID) [PMID 33961781].